# UDP-N-acetylglucosamine transferase complex

Organism: Aspergillus nidulans FGSC A4
Source: Gene Ontology annotations
Aspect: cellular component
Evidence codes: IBA biological aspect of ancestor; IEA electronic annotation

A multienzyme, heterooligomeric complex involved in dolichyl-linked oligosaccharide synthesis. In yeast the complex is composed of Alg7p, which catalyzes the first step (GlcNAc1-PP-Dol from dolichol-phosphate and UDP-GlcNAc), and Alg13p plus Alg14p, the catalytic and anchoring subunits respectively, which together catalyze the second step (GlcNAc2-PP-dolichol from GlcNAc1-PP-Dol and UDP-GlcNAc) of dolichyl-linked oligosaccharide synthesis.

Genes annotated directly (2):
- ANIA_05736 (glycosyltransferase family protein): part of, IBA
- ANIA_05888 (UDP-N-acetylglucosamine--dolichyl-phosphate N-acetylglucosaminephosphotransferase): part of, IEA

Identifier: GO:0043541
Parent terms: is a transferase complex, transferring phosphorus-containing groups; is a membrane protein complex; is a endoplasmic reticulum protein-containing complex; part of endoplasmic reticulum membrane
